Organism: Mus musculus
Source: MSigDB 2026.2.Mm, GO biological process

Members (29):
Usp2, Agrp, Aanat, Nr2f6, Rbm4, Ppp1cc, Mta1, Sik1, Opn5, Per3, Ppp1cb, Crtc1, Ppp1ca, Trp53, Per2, Id2, Pml, Fbxl3, Per1, Pde6b, Opn4, Cry1, Rbm4b, Nmu, Npy,
Bhlhe40, Cry2, Fbxl21, Atoh7

Set: GOBP_PHOTOPERIODISM
photoperiodism
Exact source: GO:0009648
